ceramide floppase activity
Homo sapiens, Gene Ontology annotations

Catalysis of the movement of ceramide from the cytosolic to the exoplasmic leaflet of a membrane, using energy from the hydrolysis of ATP.

Identifier: GO:0099038
Synonyms: ceramide floppase activity (cytosolic to exoplasmic leaflet)
Parent terms: is a sphingolipid floppase activity
Aspect: molecular function
Evidence codes: IDA direct assay

Genes annotated directly (2):
- ABCA2 (ATP binding cassette subfamily A member 2): enables, IDA (occurs in neuron) PMID:24201375
- ABCB1 (ATP binding cassette subfamily B member 1): enables, IDA (part of ceramide translocation) PMID:8898203

Shown not to apply (1):
- ABCB4 (ATP binding cassette subfamily B member 4): enables, IDA PMID:8898203
